# negative regulation of hair cycle

Organism: Rattus norvegicus
Source: Gene Ontology annotations
Aspect: biological process
Evidence codes: IEA electronic annotation; ISO sequence orthology

Any process that stops, prevents, or reduces the frequency, rate or extent of the cyclical phases of growth (anagen), regression (catagen), quiescence (telogen), and shedding (exogen) in the life of a hair.

Genes annotated directly (1):
- Trpv3 (transient receptor potential cation channel, subfamily V, member 3): involved in, IEA; ISO

Identifier: GO:0042636
Synonyms: down regulation of hair cycle; down-regulation of hair cycle; downregulation of hair cycle
Parent terms: is a regulation of hair cycle; is a negative regulation of multicellular organismal process
Regulates: negatively regulates hair cycle
